# positive regulation of B cell activation

Organism: Sus scrofa
Source: Gene Ontology annotations
Aspect: biological process
Evidence codes: IEA electronic annotation; ISS sequence or structural similarity

Any process that activates or increases the frequency, rate or extent of B cell activation.

Genes annotated directly (4):
- CD81 (CD81 molecule): involved in, IEA
- IL6 (interleukin 6): involved in, IEA
- TLR9 (toll like receptor 9): involved in, ISS; IEA
- TNIP2 (TNFAIP3 interacting protein 2): involved in, IEA

Further genes annotated to more specific terms (40):
CD320 STAT5A PCID2 TNFSF13 MSH2 SHLD2 EPHB2 IRS2 MIF CD27 TP53BP1 CLCF1 TNFRSF13C NFATC2 KDSR GPR183 PTPRC HMCES TFRC MMP14 LOC100158069 XBP1 INPP5D SYK SASH3
PAXIP1 MEF2C TGFB1 MAD2L2 STAT5B KMT5C SPI1 ATP11C SHLD1 DDRGK1 PMS2 RIF1 CD74 CD38 SHLD3

Identifier: GO:0050871
Synonyms: positive regulation of B lymphocyte activation; positive regulation of B-cell activation; positive regulation of B-lymphocyte activation; up regulation of B cell activation; up-regulation of B cell activation; upregulation of B cell activation
Parent terms: is a regulation of B cell activation; is a positive regulation of lymphocyte activation
Regulates: positively regulates B cell activation
Child terms with annotated genes: positive regulation of B cell proliferation (19); B cell costimulation (2); positive regulation of B cell differentiation (11); positive regulation of isotype switching (15)
